GO term: positive regulation of pyrimidine nucleotide biosynthetic process
Species: Saccharomyces cerevisiae S288C
Database: Gene Ontology annotations
Description: Any process that activates or increases the frequency, rate or extent of pyrimidine nucleotide biosynthetic process.
Identifier: GO:1900399
Synonyms: activation of pyrimidine nucleotide anabolism; activation of pyrimidine nucleotide biosynthesis; activation of pyrimidine nucleotide formation; activation of pyrimidine nucleotide synthesis; positive regulation of pyrimidine nucleotide anabolism; positive regulation of pyrimidine nucleotide biosynthesis
Parent terms: is a positive regulation of nucleotide biosynthetic process; is a regulation of pyrimidine nucleotide biosynthetic process
Regulates: positively regulates pyrimidine nucleotide biosynthetic process
Aspect: biological process
Evidence codes: IMP mutant phenotype

Genes annotated directly (1):
- PPR1 (Ppr1p): involved in, IMP PMID:24189721
